increased rate of actomyosin contractile ring assembly
Schizosaccharomyces pombe, PomBase single-locus phenotype annotations

A cellular process phenotype observed in the vegetative growth phase of the life cycle in which the rate, or speed, of contractile ring assembly is increased. Contractile ring assembly is the part of cytokinesis in which the actomyosin contractile ring is formed of actin, myosin, and associated proteins.

Identifier: FYPO:0006186
Synonyms: increased rate of actomyosin contractile ring assembly during vegetative growth; increased rate of contractile ring assembly; increased rate of cytokinetic contractile ring assembly; increased rate of mitotic contractile ring assembly
Parent terms: is a abnormal actomyosin contractile ring assembly

Genes whose perturbation gives this phenotype (3):
- cdc15 (F-BAR domain protein Cdc15): cdc15-31A (amino_acid_mutation, Not assayed or wild type, microscopy) PMID:36749320
- mid1 (anillin-related medial ring protein Mid1): mid1-3A (amino_acid_mutation, Not assayed or wild type, microscopy) PMID:25959226
- myo2 (myosin II heavy chain myo2): myo2+ (wild_type, Overexpression, microscopy) PMID:20110347
